# modified amino acid catabolic process

Organism: Canis lupus familiaris
Source: Gene Ontology annotations
Aspect: biological process
Evidence codes: IEA electronic annotation

The chemical reactions and pathways resulting in the breakdown of compounds derived from amino acids, organic acids containing one or more amino substituents.

Genes annotated directly (1):
- GGACT (gamma-glutamylamine cyclotransferase): involved in, IEA

Further genes annotated to more specific terms (19):
- ABHD12 (abhydrolase domain containing 12, lysophospholipase)
- ABHD12B (abhydrolase domain containing 12B)
- ABHD16A (abhydrolase domain containing 16A, phospholipase)
- ABHD16B (abhydrolase domain containing 16B)
- ALDH1L1 (aldehyde dehydrogenase 1 family member L1)
- ALDH1L2 (aldehyde dehydrogenase 1 family member L2)
- CHAC1 (ChaC glutathione specific gamma-glutamylcyclotransferase 1)
- CHAC2 (ChaC glutathione specific gamma-glutamylcyclotransferase 2)
- CNDP2 (carnosine dipeptidase 2)
- DIO1 (iodothyronine deiodinase 1)
- GGT1 (gamma-glutamyltransferase 1)
- GGT5 (gamma-glutamyltransferase 5)
- GGT7 (gamma-glutamyltransferase 7)
- HOGA1 (4-hydroxy-2-oxoglutarate aldolase 1)
- MTHFS (methenyltetrahydrofolate synthetase)
- OPLAH (5-oxoprolinase, ATP-hydrolysing)
- PCYOX1 (prenylcysteine oxidase 1)
- PCYOX1L (prenylcysteine oxidase 1 like)
- PRODH2 (proline dehydrogenase 2)

Identifier: GO:0042219
Synonyms: amino acid derivative catabolic process; cellular amino acid derivative breakdown; cellular amino acid derivative catabolic process; cellular amino acid derivative catabolism; cellular amino acid derivative degradation; cellular modified amino acid breakdown
Parent terms: is a modified amino acid metabolic process; is a catabolic process
Child terms with annotated genes: phosphatidylserine catabolic process (4); glutathione catabolic process (7); folic acid-containing compound catabolic process (3); trans-4-hydroxy-L-proline catabolic process (2); prenylcysteine catabolic process (2); thyroid hormone catabolic process (1)
